# ZNF286A (zinc finger protein 286A)

Organism: Homo sapiens
Source: ChEA3 tissue library, osteoblast
Content: genes co-expressed with the factor in samples of this tissue

Co-expressed genes (300):
RICTOR, EPC1, DCP2, ZNF484, TMEM33, ANGPTL3, PHF3, GDAP2, MAPK9, ZNF586, SENP5, ZNF426, SMG1P3, ZNF480, FZD3, RP11-453N18.1, RO60, SNRPGP18, ZNF451, ZNF557, APLF, ZNF254, H2AC17, H2BC3, H2AC21,
ZNF652, PAPOLG, ZSCAN31, RIMBP3C, ZNF772, TLK2, AC000367.1, TAS2R30, PLCG2, H1-4, MGA, H4C3, SLC25A47P1, KIAA0825, RP11-277I20.2, NFU1P2, RP11-21M7.2, TRAPPC2P2, CTD-2008O4.1, AC005086.3, KDM5A, LHFPL5, ZNF782, HSBP1P1, H4C4,
NOTCH2NLA, H1-5, RPS3AP42, AP000857.2, GAN, H2AC12, ATAD2B, H4C6, PPEF2, OR3D1P, RPS26P5, AC083875.2, ELOBP4, RP4-777G9.1, AC092881.1, CHCHD4P5, CTB-159G17.4, RP11-532F6.2, DUTP7, H2AC14, HLA-Z, NFATC3, RP1-27C22.1, RP11-484L7.2, EIF4E2P1,
RP11-410C4.2, KLHL8, ZNF442, DSE, AC004945.1, AL358113.1, ANKRD30BL, ZNF805, RAB37, AC093084.1, RP1-34B20.21, TMEM14EP, SLCO4C1, POU5F2, H4C5, H2AC4, GPATCH2, MTRNR2L10, RP11-613M10.8, TIGD1, ZNF460, BLID, H4C16, RP11-673D15.7, ZNF490,
KCNJ13, H3C3, RLIM, RP11-320P11.1, RP1-102G20.4, H2BC13, RP11-201O14.1, GPR137C, RP11-81B10.2, ZZZ3, TAS2R9, RP11-795J1.2, ILF2P1, SLC1A6, SMG1P1, STON2, RP11-430H12.2, SLC25A51, RP11-674I16.1, VNN3P, H3C11, PLLP, MTRNR2L12, USP3, RSU1P3,
MKRN5P, H4C2, TNPO1P1, POMK, KLHL11, ZBED6, RP11-176H8.1, H2BC10, AC096921.2, PSAPL1, PHB1P2, RP11-454F8.2, H2AC13, CCDC7, GPR22, RPS16P5, DYNAP, ASAH2B, USP15, ZNF780A, RP11-680L20.1, FAM133CP, STXBP4, ICA1L, MTRNR2L13,
B3GAT1, ZNF124, ANAPC10P1, RP11-288K12.1, H2AC20, AC007327.6, RP11-5N19.3, INSIG1, RP11-3K24.3, CTC-527H23.1, H3C2, RP11-666A8.11, ZNF121, RP11-170N16.2, PCCA, RP11-393I2.2, HLA-DPB2, RP11-384L8.2, CACUL1, RP11-231N9.1, RP11-272L13.4, RP11-19G24.2, RP11-144O23.22, MARK2P8, EIF1AD,
ZNF543, CSNK1G1, SHOC1, LARP4P, TAS2R13, BIRC6, SMG1P4, RP11-8L18.3, SUMO2P14, H3C10, RP11-475D10.5, RBM15, RP11-525G12.1, EVI2A, OR12D3, RP11-180I4.1, RPL18P10, HMGB1P23, RP11-307N16.6, H2AC15, BMS1P22, MTRNR2L1, RPL21P23, TRIM33, CFL1P3,
BRWD1, CTB-20D2.1, RP11-768G7.1, H4C11, RP11-226E21.4, PRR13P1, NIP7P3, RP13-461N9.2, CSNK1G3, AP000769.1, RP11-124L9.1, TRAPPC3L, AC069063.2, DNAH7, PCDHGB8P, BMP2KL, B3GALNT1P1, H3C1, DELEC1, ERBIN, MIB1, LRIG2, RPL36AP48, SHPRH, ANKRD36C,
TECRL, ZNF555, RP11-182I10.2, KATNBL1P2, AC016549.1, RP11-43D4.2, AC004076.9, RTL1, EIF2S3, CPSF2, RP11-123C21.3, ZNF717, ACOX1, CBX5P1, DDX3P2, RP11-272L13.2, MS4A6A, DIP2C-AS1, PTP4A1P3, RP11-22B10.3, OR7E2P, CIAO2AP1, OMG, SEPTIN7P6, ZNF415P1,
RP11-9J18.1, UHRF2P1, RALGAPA1P1, PELI2, TRAJ5, PRDM5, RP11-162A12.3, ARHGAP15, H2BC7, AP004289.1, RP11-603K19.1, RNF169, PPP6R3, AP3B2, AC074375.1, APOBEC4, H2AC16, ANKAR, BMS1P7, H2AC7, TBL1XR1, DAOA, CLPX, GNG10P1, PCDHGB9P,
PCNAP1, HNRNPA1P68, RP3-453I5.2, GCSAML, KRT18P12, RPL9P16, REST, BAZ2B, GPR18, ANKRD20A19P, SLC30A7, PALS2, PTBP2, MED13, N4BP2, ZSWIM1, KCND2, FAM151B, TAS2R64P, H2BC15, ZNF644, HAPSTR1, MTRNR2L8, ANKRD44, UBR5
